mitochondrial protein quality control
Mus musculus, Gene Ontology annotations

The chemical reactions and pathways resulting in the breakdown of misfolded proteins in the mitochondrion, which are targeted for degradation.

Identifier: GO:0141164
Parent terms: is a protein quality control for misfolded or incompletely synthesized proteins
Aspect: biological process
Evidence codes: IEA electronic annotation; ISO sequence orthology; ISS sequence or structural similarity

Genes annotated directly (5):
- Tmem126a (transmembrane protein 126A): involved in, ISS; IEA; ISO
- Afg1l (AFG1 like ATPase): involved in, IEA; ISO
- Oxa1l (oxidase assembly 1-like): involved in, ISS; IEA; ISO
- Afg3l2 (AFG3-like AAA ATPase 2): involved in, ISS; IEA; ISO
- Proca1 (protein interacting with cyclin A1): involved in, ISS
